Organism: Bos taurus
Source: Gene Ontology annotations
Aspect: biological process
Evidence codes: IBA biological aspect of ancestor; IEA electronic annotation

Genes annotated directly (1):
- SLC16A2 (solute carrier family 16 member 2): involved in, IBA; IEA

Genes annotated directly: involved in, IEA (6):
- SERPINA7 (serpin family A member 7)
- SLC16A10 (solute carrier family 16 member 10)
- SLC17A4 (solute carrier family 17 member 4)
- SLCO1C1 (solute carrier organic anion transporter family member 1C1)
- SLCO4A1 (solute carrier organic anion transporter family member 4A1)
- TUBB1 (tubulin beta 1 class VI)

GO term: thyroid hormone transport
The directed movement of thyroid hormone into, out of or within a cell, or between cells, by means of some agent such as a transporter or pore.
Identifier: GO:0070327
Parent terms: is a hormone transport
